Relations of Homo sapiens HERC3 in curated interaction databases, through Pathway Commons

HERC3 interacts with ACOX3 (IntAct/BioGRID) [PMID 28514442, 33961781]; ARHGAP25 (BioGRID) [PMID 26186194]; AWAT2 (BioGRID) [PMID 33961781]; BTRC (BioGRID) [PMID 36598329]; CCL22 (IntAct/BioGRID) [PMID 21988832]; CD33 (IntAct/BioGRID) [PMID 21988832]; CYP39A1 (IntAct/BioGRID) [PMID 28514442, 33961781]; CYP8B1 (IntAct/BioGRID) [PMID 28514442, 33961781]; DCST1 (BioGRID) [PMID 33961781]; DIO3 (BioGRID) [PMID 33961781]; DSG4 (BioGRID) [PMID 33961781]; EIF5A2 (BioGRID) [PMID 35064108]; ENTREP1 (BioGRID) [PMID 26186194]; ENTREP3 (IntAct/BioGRID) [PMID 26186194, 28514442]; FBXW11 (BioGRID) [PMID 25515538]; GDA (IntAct/BioGRID) [PMID 28514442, 33961781]; H3-7 (IntAct/BioGRID) [PMID 28514442, 33961781]; HERC2 (BioGRID) [PMID 26186194]; HERC6 (BioGRID/HPRD) [PMID 18535780]; HSD17B3 (IntAct/BioGRID) [PMID 26186194, 28514442]; IL17RC (IntAct/BioGRID) [PMID 28514442]; ISG15 (BioGRID) [PMID 34599178]; KCNA6 (BioGRID) [PMID 26186194]; KCNC4 (IntAct/BioGRID) [PMID 28514442, 33961781]; KIF20A (BioGRID) [PMID 31586073].
HERC3 interacts with LPCAT2 (BioGRID) [PMID 33961781]; MAPK1 (BioGRID) [PMID 35889210]; MAX (BIND) [PMID 12808131]; MOGAT2 (BioGRID) [PMID 26186194]; MOV10 (BioGRID) [PMID 22658674]; NME2 (BioGRID) [PMID 18535780]; NUDCD2 (IntAct/BioGRID) [PMID 28514442, 33961781]; NXF1 (BioGRID) [PMID 22658674]; OR6M1 (BioGRID) [PMID 33961781]; POTEC (IntAct/BioGRID) [PMID 28514442, 33961781]; PSMA4 (BioGRID) [PMID 26476452]; PSMC2 (BioGRID) [PMID 26476452]; PSMC4 (BioGRID) [PMID 26476452]; PSMC5 (BioGRID) [PMID 26476452]; PSMD2 (BioGRID) [PMID 26476452]; PSMD4 (BioGRID) [PMID 26476452]; RCBTB1 (BioGRID) [PMID 26186194]; RDH5 (BioGRID) [PMID 26186194]; RELA (BioGRID) [PMID 26476452]; RHBDL1 (BioGRID) [PMID 26186194]; RPL23A (BioGRID) [PMID 35637966]; RPS27A (HPRD) [PMID 11163799]; RXFP1 (BioGRID) [PMID 33961781]; SHMT2 (BioGRID) [PMID 22658674]; SLC25A2 (IntAct/BioGRID) [PMID 28514442].
HERC3 interacts with SMAD7 (BioGRID) [PMID 35332268]; SRPK2 (BioGRID) [PMID 26167880]; TAF1 (BIND) [PMID 12808131]; TK1 (IntAct/BioGRID) [PMID 21900206]; TMEM62 (BioGRID) [PMID 26186194]; TMTC4 (BioGRID) [PMID 26186194]; TP53 (BioGRID) [PMID 35889210]; TRIM14 (BioGRID) [PMID 29053956]; TTLL2 (IntAct/BioGRID) [PMID 28514442, 33961781]; UBA52 (HPRD) [PMID 11163799]; UBB (HPRD) [PMID 11163799]; UBC (IntAct/BioGRID/HPRD) [PMID 11163799]; UBE2D1 (BioGRID) [PMID 9575161]; UBE2L3 (BioGRID) [PMID 9575161, 29643511, 35637966]; UBQLN1 (BioGRID/HPRD) [PMID 18535780, 26476452]; UBQLN2 (BioGRID/HPRD) [PMID 18535780]; VIRMA (BioGRID) [PMID 29507755].